poly(A)-dependent snoRNA 3'-end processing
Schizosaccharomyces pombe, Gene Ontology annotations

Any process involved in forming the mature 3' end of a snoRNA molecule linked to prior polyadenylation of the 3'-end of the precursor snoRNA.

Identifier: GO:0071051
Synonyms: polyadenylation-dependent snoRNA 3'-end processing
Parent terms: is a sno(s)RNA 3'-end processing
Aspect: biological process
Evidence codes: IBA biological aspect of ancestor; ISO sequence orthology

Genes annotated directly (1):
- cti1 (Cut3-interacting exosome subunit Cti1): involved in, ISO

Genes annotated directly: involved in, IBA (6):
rrp41, rrp4, rrp6, mtr3, rrp46, rrp40
